microRNA set: NONHSAG052960
Species: Homo sapiens
Database: miEAA, NPInter mature

microRNAs (5):
- hsa-miR-320b
- hsa-miR-320c
- hsa-miR-320d
- hsa-miR-384
- hsa-miR-4429
